Set: PMC6714307-12885 2019 6044 MOESM1 ESM.xlsx-Table S5-Table S5 897 Significantly Up-Regulated Genes In AT RT P Compared To Control C Log2 FC 1 Mean P 0 5 Mean C 0 5 Pval 0 05
Species: Homo sapiens
Database: Enrichr library Rummagene signatures
Study: PMC6714307
Set type: gene sets mined from supplementary tables of open-access papers
Resource: https://rummagene.com/

Labelled up (843):
MSX2, ZCCHC9, ZFP36L2, CALML4, EMP1, NMB, VCL, APOC2, CCNA2, IKBIP, CCNB2, SHB, YBX1, CYBRD1, HES1, RBBP8, PRR11, TOM1L1, SLC39A1, PON2, FABP5P3, HSPB1, MFAP2, NXN, PLAC9,
SSBP3, BTG3, PPIA, GLB1L2, EIF4EBP1, SPP1, NTN1, RWDD4, EZH2, FUCA2, GALNT2, CAVIN1, LSM14A, AGTRAP, NAP1L1, HK2, ATG10, HNRNPCL1, CIB1, DNALI1, ATP6V0E1, GPX1, ACBD7, SIX5, BEST1,
BHLHE40, TUBG1, CLIC1, DUSP6, MAP2K6, IFTAP, SYDE1, SMAGP, ZNF600, TUBB6, SPRY1, PMP22, ADM, TGFB1I1, ROMO1, SSBP4, TRAM1, AMOTL2, SHISA5, NDUFAF2, TPM2, HNRNPK, SLC13A4, CRISPLD1, SEMA5A,
NFATC4, WLS, PBX3, UACA, PLEKHA4, EIF4A1, GSTK1, GAB2, SLC16A9, COL9A2, BMP7, TMEM231, FBN1, KNOP1, PIPOX, RAP1BL, ZFP36, MEIS2, FABP5, ERBIN, TMEM35B, ENTREP1, ANTXR1, OFD1, OTX2,
CDC20, XPOT, NOTCH2, RBBP4, CA14, ASF1B, PALMD, PABPC3, TPX2, SDC2, STAT6, RBMX, TYROBP, BTF3, GJA1, C1R, TMSB10, HSP90B1, COL11A1, HEXB, MAGOH, KPNA2, MXD3, TUBA1C, ARHGDIA,
CDO1, RAD50, NDUFA3, FGFBP3, DNPH1, ZDHHC12, PXDC1, MDK, ECEL1, PLEKHG1, PDPN, F2R, GADD45B, S100A10, GATAD1, AURKB, CRYZ, CRABP1, CSNK2B, KPNB1, TNNT1, RRBP1, FLRT3, FZD2, PLIN2,
KRT18, SMARCC1, COL26A1, MID1, ZNF260, SREBF1, SCAMP2, LUM, DNMBP, SPATC1L, TPM3, MED25, MIA2, YAP1, EPB41L2, TENM3, CALCOCO2, PPIG, DYNC2I1, S100A4, PTRHD1, DOCK1, CDK5RAP2, PLAU, CTNNAL1,
FAM114A1, IGF2BP2, PXDN, STOX1, RFX2, TCF7L1, LSR, IL13RA1, PDZD11, CCNB1, ANXA11, SUCLG2, ACTB, LYAR, CDK2, ITGB1, DDB2, PCLAF, FBXL7, CDKN1A, TXN, NIFK, PYGL, PGLS, ZMAT1,
SH3BGRL3, RNASEK, ZNF146, MEST, KIF20B, EIF4B, H2BC13, NUSAP1, TPT1P8, GAB4, TNFRSF10B, ALDH7A1, NEDD1, WDR43, EZR, MTHFD2, MYCL, BNIP3, LTV1, GALNT10, DYNC1I2, ZNF22, ECT2, BCL2L2, ALCAM,
GAS1, GNG10, CTAGE9, PBK, NECAB2, PLAUR, TNFRSF10D, NT5DC2, CLINT1, RGS2, CTNNA1, MSRB3, RHOQ, MYL12A, IQGAP2, PCBD1, MARVELD1, SRGN, PGD, NECTIN2, RTRAF, EFEMP1, DAB2, TDG, RSL1D1,
SMIM3, TRIP6, TMCO1, VIM, TUBB, PLIN3, CTSH, POLR2J2, NOG, PCDHB2, JPT2, LCA5, TNFRSF19, PRELID1, LTBP3, GALNT1, DNAJC25, BLVRB, LLPH, UBA52, TAGLN, HMOX1, MOV10, HNRNPA1L3, ATP5MC2,
MSI1, CHRAC1, SHC1, ISYNA1, CD55, ARHGDIB, HMGB1, CALR, WTIP, HSD17B14, PGAM4, CCN3, SYT17, TCEA1, RAI14, IFT22, SLC25A33, ERBB2, HMGN5, TEAD1, CDC42, ISOC2, NFKB2, LIMS1, FBLN5,
PRR13, LAPTM4B, CCND1, FTL, MYOF, CCDC14, ACTA2, WWC1, ACTR3, FKBP1A, TEAD2, FSTL1, DNAJC25-GNG10, LOX, TOP2A, PDIA3, CCDC6, VEGFA, RBP7, ANO6, MYBL2, SMC4, HNRNPCL2, APEX1, BCL2L12,
GNG5B, PSMC1, IL4I1, DHFR, CNN1, ACAA2, CTAGE15, PAIP1, RAB13, CD74, SMIM30, PHACTR2, CA12, GCC2, NPM3, VGLL4, ADAMTS7, FOXO1, TRMT112, CALCRL, IPO4, RAVER1, CALD1, PARD3, TYMS,
GPX8, PLEKHG2, H3-3A, RBMS1, CHAF1A, MYO1C, SLC16A3, EPHB4, CCDC40, DAD1, CCL2, ADAMTS1, ATP5ME, SLITRK5, NSA2, BTG2, GSTP1, LITAF, MALSU1, CNN2, MAML2, SMS, RAVER2, KIF20A, PLVAP,
GYPC, VMP1, MOB3A, CCDC102A, OXA1L, PHC1, PCDH7, FLNA, CDC26, METTL9, DHFR2, SINHCAF, THBS3, PCDH8, CLDN3, PA2G4, CD276, WASF2, NHSL3, PNISR, PLXNC1, SLFN11, HMGB2, PTBP1, GLMP,
CDK1, CHST14, CALU, POLR2J3, PALS1, KAZALD1, SAXO6, DHX32, BCL7C, CERS2, HMG20B, GEM, TWSG1, COX6A1, TWF1, RILPL2, GPC3, IFI30, NME4, MYCLP1, RRAS, TSPAN6, CYB5B, RHOG, TCEAL8,
VCAN, PET100, RHEB, NEK6, FPR1, NOP10, WIF1, VASP, LSM12, RSU1, IMPDH2, TMEM230, FZD1, PTP4A3, HMGN1, LMAN2, TM4SF1, HSPG2, SNX7, TP53I13, LTBP1, ZNF503, TCEAL9, TMEM185B, WNK1,
PDLIM5, SLC16A6, LYPLA2, ARHGEF10, RHOC, KDELR1, DNAJC15, ADGRA3, SAT1, MAPKAPK3, INPPL1, GNG5, PBDC1, CDH3, WBP1, NME2P1, TRIM59, TIMP3, ZCCHC7, CFAP276, IPO7, TMA7, ZNF880, GABARAP, WSB1,
PLSCR3, FOXJ1, NPC2, RFLNB, SMARCE1, VAT1, RDX, OCLN, PLK1, IFITM3, C1RL, DRC11, SUMO2, MYL9, JUNB, MMP15, ATP5F1E, PDGFD, SOX2, NDNF, POLR2J, ZCRB1, QARS1, SLFN13, TXNDC12,
SLC66A3, PDCL3, SSB, MCCC2, PHB1, CWC22, CTXN1, FTH1, PABPC1, POLR2L, AJUBA, TTC14, ID1, KXD1, PLBD1, SOCS3, EIF2S2, ABCE1, FKBP10, TENM2, PRRX1, CCNL1, NUAK2, TOMM6, H1-2,
PTTG2, CD44, KLF6, GPC4, PPIB, CDT1, TPD52L1, KIF2C, PRKCSH, LRATD2, DYNC2I2, CEBPD, SH3BP4, SLC25A24, IDH1, BUB1B, RHNO1, C1QC, TCF3, BDH2, MTHFD1, PHACTR4, TBCA, PUM3, RACK1,
RCN1, MCM3, ANP32B, ST8SIA4, RALBP1, FAM133A, NOTCH3, HSD17B11, PTTG1, MYO1E, NACA, DISP1, FNDC3B, SERBP1, CAST, FCGR3B, PLTP, TP53, UBXN11, SF3B4, PLP2, LDLRAD2, ICAM1, FN1, ID3,
HLA-DMA, FCGR3A, EEF1A1, LAMB2, SMAD6, ANKRD11, DNAJC10, TMEM123, ANXA1, RAMACL, PPP1R11, PNRC2, PIM1, FZD3, FZD6, TCTN1, PAICS, PTMA, CDK7, GLB1, CENPF, CAPZA1, CCDC34, UCP2, PTTG3P,
FOXM1, CCDC59, SNX22, GCSH, TTC8, SRRM1, VSIG4, ERF, ZFP36L1, C1QB, MORF4L1, NEMP1, EVI2B, CDCA7, EIF3E, MRC2, RAB34, EPCAM, TNFRSF10C, CTAGE4, TNFRSF10A, ESF1, FBL, MGME1, AHNAK,
SLC2A12, IL17RD, NONO, ABCC1, THBS1, ANXA5, SS18, FCER1G, EEF1B2, TOB1, CCDC86, CDCA4, BRD7, RBBP6, ATP11C, H3-5, VDAC2, NME2, MERTK, KIF11, HSP90B2P, LATS2, REST, EML4, FJX1,
SEPTIN10, BMP4, CDH2, CNKSR3, TWIST1, COL6A2, HMGN2, AHCY, TGIF2, EEF1G, PFN1, COL4A1, FZD8, SLC50A1, WWTR1, PGRMC1, TMEM106C, RNF5, DLGAP5, CTAGE6, TMEM150A, CEP83, PARVA, IER5L, TMEM98,
MYADM, G6PC3, LTO1, MAGT1, RBM25, NPM1, DPCD, PGAM1, UNG, ASAP1, MAFK, ZNF106, IFT74, CCN2, FAM133B, PRICKLE3, XPR1, SORBS3, ZNF493, HDAC1, PAK2, IQGAP1, GRN, EEF1A1P5, SPA17,
CRTAP, PSENEN, PBX2, APOC1, PDLIM7, NME1-NME2, IFT80, AGBL5, RAP1B, PHYKPL, TNFRSF11B, OST4, UPF3A, BMPR1A, BAZ1A, ST8SIA2, SIGMAR1, HMGN3, SDK1, HNRNPCL4, CCNG1, ARL4C, ARID1A, CMTR2, CDV3,
OCIAD2, NDC80, RNASE1, CTSC, NUDT4, GPNMB, CUX2, RAB31, YBX3, SAMD5, EIF3F, ITGB4, FUOM, CTAGE8, DHRS4, PSME2, STMP1, IGFBP5, SELENON, MYL12B, MNS1, ENAH, SPI1, C1QL1, SLC4A2,
BCAM, PALLD, SNX5, CD68, CKAP4, MIX23, SREK1IP1, ARL13B, OSTC, UBE2S, HNRNPA1L2, FRMD4B, SMAD3, CACHD1, ATP5MF, HNRNPA1, TAB2, PPP1R14B, MTX1, EIF4EBP3, LDHA, CCN1, S100A11, CNN3, TPP1,
ATF5, PLPP5, UNC93B1, DSP, TMA7B, LTBP2, UBE2C, TOMM5, SOX4, ARID5B, TNFRSF12A, NOP53, ARMCX6, CASP7, CFAP20, TGFB2, SZRD1, IFITM2, HPS3, ZNF362, ZNF185, CD163, KRTCAP2, TIMP1, ATP5F1EP2,
DAP, TPT1, TCF7L2, ALOX5AP, DHRS4L1, NOB1, SLC35D2, SNX6, PDIA4, ACTG1, CAPNS1, TMEM179B, S100A9, TM7SF2, SMC3, DHRS4L2, TAGLN2, PIERCE1, FKBP1C, TMEM176B, CTAGE1, IGFBP3, C1QA, HNRNPA3, PLAGL2,
INO80B, TIMM8B, AIDA, ADAM17, LOXL1, HNRNPC, SASH1, IER3, MKI67, PROS1, TRIP10, PNN, TPM1, EIF5B, RAMAC, PLAGL1, GOLGA4, B4GALT1
